SPI1-20517297-HL60-HUMAN
Homo sapiens, Harmonizome dataset ChEA Transcription Factor Binding Site Profiles

Study: PMID:20517297
Set type: transcription factor binding site profile
Association: gene-transcription factor binding site profile associations from low-throughput or high-throughput transcription factor functional studies
Measurement: association by data aggregation

Genes (1219):
AAR2, ABCA7, ABCC10, ABCG1, ABHD2, ABITRAM, ACAA1, ACCS, ACP3, ACRBP, ACSM4, ACTA2, ACTB, ACTG2, ADAD1, ADAM15, ADAMTS10, ADAMTS13, ADAMTSL2, ADAP1, ADGRA1, ADGRB2, ADNP, ADO, ADRA1B,
AEN, AFM, AGAP6, AGMAT, AGO3, AGTPBP1, AHDC1, AHNAK, AK5, AKR1C4, AKR1D1, AKR7A3, ALAS1, ALB, ALDH1L1, ALG1L2, ALS2CL, ALX3, AMFR, AMPH, ANGPTL6, ANKRD12, ANKRD16, ANKRD22, ANKRD44,
ANKRD6, ANO10, ANP32B, ANTXR1, ANXA6, AP1B1, AP1S2, AP2A1, APBB1, APEX1, AQP10, ARAP2, ARF6, ARFGAP1, ARHGAP10, ARID1A, ARK2N, ARMC2, ARPP21, ARRB2, ASAP3, ASCL4, ASTE1, ATAD1, ATG9B,
ATL1, ATL3, ATOSB, ATP2A3, ATP5MF, ATP5MG, ATP6V1A, ATPSCKMT, AUH, B3GAT3, B3GNT7, BCKDK, BCL2L14, BCL2L2, BDH2, BEAN1, BEND6, BICDL3P, BLVRA, BMERB1, BPIFA4P, BRDT, BTNL9, C17orf78, C2orf15,
C2orf42, C2orf78, C3, C5, C5orf58, C6orf89, C9orf163, C9orf43, CA4, CA7, CACNA1I, CACNA2D4, CALHM3, CALU, CAMK1, CANX, CAPN1, CAPN13, CAPN14, CAPN15, CAPZA1, CAPZB, CARD8, CARNS1, CASP9,
CASTOR3P, CATSPER4, CAVIN4, CBFB, CBLN1, CBX8, CBY1, CC2D2A, CCAR1, CCDC141, CCDC186, CCDC30, CCDC42, CCL4, CCNDBP1, CCR1, CCT6A2P, CD14, CD1D, CD300LF, CD9, CDCA8, CDH5, CDK17, CDK5R2,
CDK5RAP2, CEACAM18, CEACAM20, CEBPE, CENPH, CEP170, CEP290, CEP78, CES1, CES2, CFAP276, CFAP65, CFAP97, CFD, CFHR1, CFHR2, CFHR4, CHIA, CHLSN, CHRNA2, CHST3, CIAO2B, CIDEC, CIITA, CIMAP1A,
CIMIP2B, CIT, CKLF, CLDN1, CLEC10A, CLEC12B, CLEC2L, CLEC4D, CLIC4, CLK4, CLMP, CLPB, CLRN1, CMAHP, CMPK2, CMTM5, CMTR1, CNBD2, CNKSR1, CNKSR3, CNN2, CNOT6L, CNP, CNRIP1, CNTN2,
CNTNAP1, COA6, COG4, COL20A1, COL6A4P2, COL8A2, COPS2, COQ8A, CORO2B, CPAMD8, CPNE1, CREB3L1, CRLF2, CROCC, CRTAM, CRTC3, CRYGS, CSF2, CTBS, CTDNEP1, CTIF, CTXN1, CUEDC2, CUL7, CUX1,
CWF19L2, CXCL2, CXCL3, CXCR6, CXXC5, CYP1A1, CYP27A1, CYP2U1, DAGLA, DAGLB, DBF4B, DBP, DCD, DEDD, DEFB128, DENND1C, DENND2A, DEPDC7, DESI1, DGKD, DHRS7B, DHX57, DIS3L, DLG4, DLX5,
DMAC2L, DMBX1, DNAJC8, DNASE1L1, DNMT1, DOCK11, DOCK8, DOCK8-AS1, DOHH, DOLPP1, DPF2, DPH1, DPY19L2, DPY30, DSCC1, DSCR9, DSN1, DSPP, DTNBP1, DTX4, DUOXA2, DUSP5, E2F6, EBNA1BP2, ECI2,
ECM2, EDNRB, EEA1, EEIG1, EFCAB11, EFCAB13, EFHC1, EGLN3, EID2, EIF2S2, EIF4E1B, ELOA, ELOB, EMC1, EMC3, EMC6, EML6, EN2, ENTHD1, ENTPD3, ENY2, EP300, EPGN, EPHA2, EPO,
EPS15, EPYC, ERICH1, ESPL1, EXOC6, EXOSC2, EZR, F13B, F2RL1, FAM110D, FAM138B, FAM163B, FAM171A2, FAM222A, FAM241B, FAM32A, FAM43B, FAM47A, FAM86C1P, FANCE, FANK1, FARSB, FBP1, FBRS, FBXL13,
FBXO2, FBXO36, FBXO38, FBXO6, FBXO8, FCER1A, FCHSD2, FCSK, FEM1B, FERMT3, FFAR4, FGF17, FHDC1, FLACC1, FLT1, FMO2, FNDC11, FNDC3A, FNDC5, FOSL2, FOXB2, FOXC2, FOXK1, FOXN3, FRAT1,
FRMD4B, FRS3, FRZB, FTSJ3, FUT2, FUZ, FXYD2, FYB2, FZD2, G0S2, GAB2, GALNT18, GALR1, GALR3, GAS2L2, GATA2, GBP6, GET3, GET4, GFM2, GFUS, GHSR, GIMAP6, GIPC1, GJA9,
GLE1, GLIPR2, GLRX3, GLS2, GLYATL2, GMPR, GNA11, GNA15, GNL3, GOLGA6B, GOLGA6D, GORASP1, GPAT2, GPATCH1, GPATCH11, GPATCH3, GPBAR1, GPN2, GPR162, GPR21, GPR4, GPR6, GPR87, GRIN2A, GRIN2C,
GRK2, GRK6, GRPEL2, GSDMC, GSTM1, GSTM5, GSTO1, GSTT1, GTF2F1, GTF3A, GTPBP3, GUCA1C, GUSB, H2AC12, H2AC16, H2BC1, H2BC18, H3C15, H3C2, H4C16, H4C3, H4C8, HAR1A, HAT1, HAUS1,
HCRT, HDAC4, HECTD1, HEG1, HELT, HEMK1, HERC3, HHEX, HID1, HIVEP2, HIVEP3, HK2, HLCS, HMGB3P1, HNF4A, HORMAD2, HOXA7, HOXB8, HOXB9, HPCAL1, HPCAL4, HPDL, HPRT1, HPS5, HRH1,
HRH3, HRNR, HS3ST1, HS3ST3B1, HSD3B7, HSDL2, HSPA13, HSPB8, HYAL1, IBA57, IER3IP1, IFI16, IFITM3, IFNA13, IFNAR1, IFNGR1, IGDCC3, IGFL1, IGLON5, IL22RA1, IL23A, IL33, IL36G, ILK, IMPA2,
INPP5A, INPP5D, INPP5E, IPPK, IQCH, IQCK, IQCN, IRAK4, ISG20, ITGA2, ITGAM, ITGB6, ITPRIP, JAGN1, JAK1, JMJD1C, JUNB, JUND, KAZALD1, KCNA3, KCNB1, KCNE1, KCNE5, KCNJ13, KCNK16,
KCNN1, KCP, KCTD4, KDELR1, KHDRBS1, KIAA0825, KIAA1191, KIAA1671, KIF26A, KLF16, KLHDC8A, KLHL31, KPNA6, KPRP, KREMEN2, KRT1, KRT16, KRT18, KRT34, KRT71, KRT72, KRTAP8-1, KXD1, LAMB1, LAMC1,
LAMC2, LCE2A, LCE2C, LDB1, LDB3, LDLRAD1, LENEP, LENG8, LGALS1, LILRB2, LIN28A, LIN9, LINC00174, LINC01011, LMNA, LMNB1, LMOD1, LMTK3, LOC100128076, LOC100240734, LOC148696, LOC221122, LOC283731, LOC63930, LOC645752,
LOC81691, LOC93432, LORICRIN, LPAR5, LPCAT2, LPIN1, LPL, LRIF1, LRP2, LRR1, LRRC2, LRRC37A, LRRC55, LRRC69, LRRC8B, LRRN4, LSMEM2, LSP1, LTAP1, LTBP2, LY86, LYPLA2, LYZL6, MACO1, MACROD1,
MAD1L1, MAEA, MAF1, MAGOH, MAGT1, MAML1, MAN2A1, MAN2B1, MAP3K13, MAP7D1, MARCKS, MARCO, MAS1, MAT1A, MATN4, MB, MCM10, MCM6, MECP2, MED12, MEFV, MEGF9, MEMO1, MESD, MFSD6L,
MGC15885, MGC72080, MGP, MGRN1, MICAL2, MICU1, MIGA2, MIR1-2, MIR1237, MIR124-3, MIR1277, MIR1293, MIR1296, MIR132, MIR1470, MIR181A2, MIR1913, MIR192, MIR196A2, MIR196B, MIR203A, MIR214, MIR302F, MIR340, MIR519E,
MIR548H2, MIR548Q, MIR553, MIR589, MIR590, MIR650, MIR7-3HG, MIR9-1, MITD1, MKKS, MKNK2, MKS1, MMP11, MMP24, MNAT1, MOB1B, MORN3, MPC2, MRAP, MRPL11, MRPL38, MRPL40, MRPS2, MRPS30, MS4A13,
MS4A4A, MSH2, MSMP, MSN, MT1X, MTG2, MTMR12, MTMR2, MTMR4, MTMR9, MUC17, MUCL1, MUM1, MVB12A, MXD3, MYBPC3, MYEOV, MYH14, MYH7B, MYL12A, MYL12B, MYO7A, MYO9B, MYOZ1, MYSM1,
N4BP3, NAA15, NAALADL1, NADK2, NAE1, NALF1, NAPSB, NAT10, NBPF6, NCAPH, NCF4, NCR2, NDFIP2, NDNF, NDUFA3, NDUFB3, NDUFC2, NDUFS8, NECTIN1, NELL2, NENF, NETO1, NFASC, NFX1, NHLRC2,
NHP2, NIPBL, NIPSNAP1, NOL6, NOL9, NOP16, NOS2, NOSTRIN, NPC1, NPPB, NPPC, NPTXR, NR2F6, NR5A1, NSF, NSFL1C, NSMCE1, NT5C1A, NUCB1, NUDT19, NUDT21, NUDT7, NUP42, NXF5, OBSCN,
OGDH, OGT, OOSP2, OR10A7, OR10H2, OR10H4, OR10J3, OR10K2, OR10T2, OR10Z1, OR13C9, OR1F1, OR1J2, OR4N5, OR52B6, OR52K2, OR5A2, OR6C3, OR6C65, OR6N1, OR8D1, OR8G5, OTOP3, OVGP1, OXA1L,
P2RX6P, P2RY1, P2RY8, P3H3, PA2G4, PA2G4P4, PACS2, PADI4, PALB2, PAOX, PBXIP1, PCDH12, PCED1B, PCNX3, PCYT1A, PDAP1, PDIA6, PDLIM3, PDLIM5, PDRG1, PEAK3, PEX7, PF4, PFKL, PGAM2,
PGAP2, PGLYRP1, PGM2, PGP, PGPEP1, PHC1, PHF5A, PHYHD1, PI16, PI4KB, PIAS1, PIERCE1, PIF1, PIGN, PIGO, PIH1D1, PIK3CB, PIK3R2, PIRT, PITHD1, PITX3, PIWIL4, PLEKHA4, PLEKHG7, PLEKHH3,
PLEKHJ1, PLIN1, PLIN5, PMF1, PNMA8B, POLD1, POLR1G, POLRMT, POM121L4P, POMC, POTED, POU1F1, PPA2, PPBPP2, PPIL3, PPM1N, PPP1CB, PPP1R1C, PPP1R3C, PPP2R5D, PPP4C, PRAG1, PRDM1, PRDX2, PRKAG2,
PRKCA, PRKCSH, PRKX, PRLH, PRM2, PRMT8, PRNT, PROKR1, PROP1, PRPF19, PRPF38A, PRR7, PRRG2, PRSS35, PSKH1, PTGDR2, PTGIR, PTGR3, PTGS1, PTHLH, PTPN12, PTPRJ, PTX4, PUS3, PVR,
PVT1, PXK, PYGO2, PYHIN1, PYROXD2, QRSL1, QTMAN, R3HDM4, RAB11B, RAB3C, RAB42, RAB6B, RABL6, RAD51AP2, RAD54L2, RALBP1, RAPGEF1, RASEF, RASSF2, RBM14, RBM23, RBSN, RCC1, RERE, RETREG3,
RFX8, RGL1, RGPD6, RGS14, RHBDL1, RHEB, RHEX, RHOG, RILPL2, RIMS4, RMDN2, RNF144A, RNF17, RNF2, RNF8, RNU4ATAC, ROBO3, RORC, RPF1, RPL11, RPL15, RPL23AP7, RPL7L1, RPP14, RPPH1,
RPS14, RPS24, RRAS, RRP12, RRP7A, RRP9, RSPH1, RSPH4A, RSPO4, RSPRY1, RTKN, RTL1, RUBCN, RUFY1, RUNX3, RUVBL2, RWDD4, S100A7P3, SALL2, SAMD3, SAMM50, SAR1A, SART1, SART3, SAXO2,
SBNO1, SCARB2, SCARNA10, SCARNA20, SCN4A, SCOC, SDHAF1, SDHAP1, SEC16A, SELENON, SEMG2, SENP7, SEPTIN1, SERBP1, SERHL, SERPINA4, SERPINA5, SERTAD1, SETD3, SF3A1, SF3A2, SGSM1, SGSM2, SH2D3A, SH2D6,
SHC3, SHF, SHKBP1, SIGLEC16, SIPA1L2, SIRPA, SIRPB2, SLBP, SLC11A1, SLC13A3, SLC17A7, SLC22A11, SLC22A15, SLC22A17, SLC25A17, SLC25A2, SLC28A2, SLC2A3, SLC35G5, SLC38A1, SLC38A12, SLC38A3, SLC43A2, SLC4A1, SLC4A1AP,
SLC51A, SLC5A7, SLC71A1, SLC71A3P, SLC7A5P2, SLIT3, SMAD2, SMAGP, SMARCA5, SMARCC2, SMC6, SMIM20, SMO, SMS, SMTNL2, SNAP23, SNAR-A6, SNAR-B2, SNAR-E, SNORA52, SNORA55, SNORA68, SNORA80E, SNORD113-9, SNORD124,
SNORD19B, SNORD41, SNORD74, SNRNP200, SNRNP40, SNX10, SNX27, SNX32, SNX33, SOCS3, SOCS5, SOX12, SOX7, SP100, SPATA1, SPCS2, SPDYC, SPI1, SPINK2, SPNS2, SPR, SPRR1A, SPTA1, SRPK1, SRSF12,
SST, STAM2, STBD1, STIM1, STK10, STK11, STOM, STOML3, STUM, STX1B, STX4, STX7, SUCLG2, SUFU, SUGT1P1, SUZ12, SYNGR1, SYNGR4, SYNJ2, SYNPO2L, SYT11, SYT12, SYTL2, SZT2, TAAR8,
TAB1, TAB2, TAF7L, TAF8, TAFA2, TAOK2, TAOK3, TARS1, TATDN1, TBC1D10C, TBC1D14, TBC1D3P1-DHX40P1, TBC1D4, TBK1, TBX1, TCOF1, TCTN1, TEAD3, TECR, TEDC2, TENT5B, TERF2, TEX10, TEX26, TFAP2E,
TGFBR2, TICAM1, TICRR, TIFAB, TIGD1, TIGIT, TIMM50, TIPE1, TJAP1, TKT, TLR10, TLR2, TLR7, TLR9, TM7SF2, TMBIM1, TMCC3, TMEM106B, TMEM132A, TMEM132E, TMEM14B, TMEM161A, TMEM191A, TMEM207, TMEM237,
TMEM270, TMEM61, TMEM72, TMEM88, TNFAIP1, TNFRSF1A, TNIP1, TNIP2, TNNI1, TNP2, TNS2, TOP1, TOP1P2, TP63, TPTE2, TPX2, TREM2, TRIB1, TRIB2, TRIM14, TRIM25, TRIM43, TRIM66, TRIM71, TRIT1,
TRMT61B, TRNP1, TRPC2, TRPM2, TRPM5, TSEN34, TSHZ1, TSSK6, TTC33, TTLL3, TTYH2, TUBG1, TUFM, TULP1, TWF2, TXNDC11, TXNDC5, TYW5, UBALD1, UBE2L6, UBE2Q2, UBN1, UBTD1, UBXN7, UCHL3,
UCP3, UFM1, UGCG, UGT3A1, UNC5CL, UPB1, URB1, URM1, USH1G, USHBP1, USP32, USP38, VAPA, VKORC1, VPS8, VRTN, VWCE, WDR18, WDR35, WDR81, WNT10A, WNT2B, XK, XPO7, XPOT,
XRCC1, XRCC6, YJU2B, YPEL3, YWHAB, ZAR1, ZBED5, ZBTB14, ZBTB20, ZBTB6, ZC3H10, ZC3H12B, ZC3H4, ZC3H7B, ZFP69, ZHX1, ZKSCAN4, ZMAT3, ZNF174, ZNF180, ZNF195, ZNF225, ZNF277, ZNF292, ZNF354A,
ZNF384, ZNF432, ZNF442, ZNF512, ZNF564, ZNF593, ZNF594, ZNF609, ZNF614, ZNF641, ZNF648, ZNF668, ZNF688, ZNF689, ZNF780B, ZNF787, ZNF816, ZNF833P, ZNF860
